Organism: Canis lupus familiaris
Source: Gene Ontology annotations
Aspect: biological process
Evidence codes: IEA electronic annotation

Genes annotated directly (1):
- TNF (tumor necrosis factor): involved in, IEA

GO term: negative regulation of branching involved in lung morphogenesis
Any process that decreases the rate, frequency, or extent of the process in which a highly ordered sequence of patterning events generates the branched structures of the lung, consisting of reiterated combinations of bud outgrowth, elongation, and dichotomous subdivision of terminal units.
Identifier: GO:0061048
Parent terms: is a negative regulation of multicellular organismal process; is a regulation of branching involved in lung morphogenesis; is a negative regulation of morphogenesis of an epithelium
Regulates: negatively regulates epithelial tube branching involved in lung morphogenesis
